HOXB2 (homeobox B2)
Homo sapiens, DoRothEA, low-confidence levels D and E

Confidence scale: A (highest, curated) to E (lowest, predicted from motifs or co-expression)

Confidence E, positive mode of regulation (695):
ABHD8, ABTB3, ACAD8, ACSM4, ADA, ADAM33, ADAMTS16, ADAMTS17, ADCY5, ADGRB1, ADGRB2, ADGRG2, ADPGK, AEBP1, AGPAT4, AHCYL2, AHR, AIMP1, AK1, AKR1D1, ANKRD13B, ANKRD13D, ANKRD18A, ANKS4B, ANXA2R,
AOPEP, AP1B1, APBB1, ARAF, ARAP3, ARFGAP2, ARHGAP11B, ARHGAP42, ARHGEF25, ARHGEF28, ARL10, ARL2, ARL4D, ARMCX2, ASB14, ASPM, BACH2, BANK1, BARX1, BBS1, BCLAF1, BGN, BICD1, BLID, BLOC1S6,
BMPR1B, BRD3, BRINP2, BRSK1, BST2, BTBD18, C12orf42, C12orf57, C12orf75, C16orf78, C16orf96, C17orf67, C1QTNF4, CABS1, CACNA2D3, CALHM2, CARD16, CARMIL1, CASKIN1, CASQ1, CAVIN1, CBARP, CCDC102A, CCDC120, CCDC180,
CCDC74A, CCDC85B, CCDC88B, CCL8, CCNB3, CCPG1, CD81, CD9, CDC34, CDC42EP5, CDH10, CDH5, CDK10, CDKN2C, CDR2L, CECR2, CELF2, CENPH, CEP135, CER1, CERCAM, CFAP47, CFAP91, CHD2, CHD3,
CHRD, CHRDL1, CIBAR1, CIMAP1B, CKMT1A, CKMT1B, CLCN5, CLDN15, CLDN17, CLEC11A, CLEC4D, CLINT1, CLSTN3, CMTM3, CNPY4, CNRIP1, CNTROB, COA1, COL16A1, COL18A1, COL1A2, COL5A1, COL6A1, COL6A2, COX7A1,
CPEB1, CPLX1, CPT1C, CRACDL, CRELD1, CRISP2, CSNK1A1, CST5, CTU1, CYBC1, CYFIP2, CYP27A1, CYP2B6, CYS1, DAAM1, DAAM2, DACT3, DAW1, DDAH2, DDX11, DDX42, DENND3, DEPDC5, DIXDC1, DKK3,
DLG4, DMPK, DMRTA2, DNAJC16, DNAJC21, DOCK7, DPP7, DPRX, DPT, DTX3, DUSP11, DUSP14, DZANK1, DZIP1, EBF4, ECM2, EDAR, EFEMP2, EFS, EGFLAM, EHBP1L1, EID3, EIF2AK4, EIF3H, ELMO1,
ELP1, EMILIN1, ENKD1, ENO2, EPM2A, EQTN, ERC2, ERG, ERVW-1, EVA1B, EVL, EYS, FAABTP, FAM107B, FAM131B, FAM169A, FAM177B, FAM50A, FAM89B, FBXL2, FBXO17, FBXO30, FGFR1, FIZ1, FKBP10,
FLT3LG, FLYWCH2, FN1, FOXD3, FOXF1, FOXP1, FRG2, FRG2B, FXYD2, FXYD5, FYN, GABBR1, GALNT16, GALNT2, GAREM2, GASK1A, GBP2, GC, GDI1, GDPD5, GEM, GJA4, GJC1, GJC2, GLIPR2,
GLIS2, GLIS3, GLRB, GMEB1, GNAS, GOLM1, GPBP1L1, GPR137, GPR174, GPR176, GPR65, GPRC5C, GPSM1, GREB1, GSDMD, GUCY2C, GUK1, GYPC, H2AC25, HACE1, HCRT, HDAC7, HEG1, HES4, HESX1,
HIC1, HIKESHI, HLA-DPB1, HLX, HNF4A, HOXA3, HOXA4, HOXB3, HOXB4, HOXB5, HOXB6, HOXC4, HOXD8, HRNR, HSD11B1L, HSPB1, HTR2B, HTRA2, IAH1, IER5L, IFFO1, IFI27L2, IFT88, IGFBP3, IGFBP7,
IL19, IPCEF1, IPO11, IQSEC1, ITGA7, ITGAE, ITGB1BP1, ITGB5, JAM3, JAZF1, JDP2, JHY, JMJD6, KATNIP, KCND1, KCNT2, KCTD10, KIF3A, KIF3C, KIF7, KIFC3, KLC1, KLHL14, KLHL17, KLHL20,
KLHL31, KLRB1, KRT10-AS1, KRT25, KRT28, KRT73, KRTAP22-1, KSR1, LARS1, LAYN, LCAT, LDAF1, LDLRAP1, LEKR1, LGALS1, LHFPL2, LIX1, LOXL3, LPAR5, LRCH2, LRP3, LRRC4B, LRRC4C, LRSAM1, LTBP3,
LTBP4, LUC7L, LYL1, LYSMD2, LZTS2, MACROD2, MAP3K10, MAP4K2, MAP4K5, MAPK10, MAPK12, MARCHF9, MARVELD1, MBNL2, MCRIP1, MCTS1, MCUB, MED19, MEI1, MEPE, METRN, METTL21A, MEX3B, MGARP, MGP,
MGST1, MICALL2, MITF, MMP10, MMP23B, MMP3, MMS19, MOB2, MON2, MORN5, MPP2, MRC2, MS4A14, MS4A3, MS4A4A, MSRB2, MTHFD2L, MTIF3, MTMR2, MXRA8, MYBBP1A, MYF5, MYH7B, MYOCD, MYOM3,
NAALADL1, NAB2, NADK, NAT14, NAT2, NAV2, NBL1, NCCRP1, NCK1, NCKAP5L, NDN, NDNF, NECAP2, NEURL1B, NF1, NFATC4, NKX6-3, NLGN2, NLRP13, NOP14, NPAS4, NPR2, NQO1, NRBP1, NSA2,
NSD1, NT5C1B-RDH14, NTRK2, NUCB2, NUMB, OAZ3, OGDH, OPRM1, OR10X1, OR1J4, OR2A1, OR2W1, OR52I1, OR5H1, OR5H15, OR5M9, OR6K3, ORC3, OTOP3, OTX2, P3H1, P3H3, PALM, PALMD, PANK4,
PARVG, PAXX, PBX2, PBX3, PCBP4, PCDHB12, PCED1B, PCGF2, PDGFB, PDLIM2, PDLIM7, PDPR, PDZD4, PHF19, PHIP, PICALM, PIEZO1, PIN1, PIN4, PINLYP, PITPNC1, PITX1, PIWIL2, PKD1, PKDCC,
PKIG, PLA2G5, PLAC9, PLAGL1, PLEKHA2, PLEKHF1, PLPP7, PLPPR2, PMCH, PMEPA1, POU2F1, POU5F1B, POU6F1, PPEF1, PPM1M, PPP1R36, PPP1R3F, PPP2R5B, PPP6R3, PRAF2, PRKAR1A, PRKCH, PRODH, PRRT1, PRSS56,
PSMB9, PSMD10, PTDSS1, PTDSS2, PTP4A1, PTPN12, PTPRN2, PTPRR, RAB27A, RAB34, RABGAP1L, RAD52, RAET1E, RALGAPB, RARRES2, RASL12, RASSF1, RBFOX1, RBM20, RBPMS, RCAN1, RCN3, RDH13, RECK, RECQL5,
REM1, RERG, REX1BD, RFX2, RFXANK, RGMA, RGS11, RHOH, RIN2, RIN3, RIPOR1, RLN2, RNASEH2C, RNF149, RNF32, RNF43, ROBO3, RPL13, RPS25, RRAS, RTL8A, RTL8C, RTN1, RUFY3, RUSC2,
RXYLT1, S100PBP, SALL4, SAMD14, SAP30BP, SCARF2, SCN11A, SCN1A, SCO1, SDAD1, SEC13, SELENOW, SEMA3D, SEMA4C, SEMA6D, SEPTIN6, SERPINB9, SEZ6L2, SGCA, SGK1, SGK2, SGPP1, SIAH3, SIGIRR, SIPA1,
SLC15A3, SLC16A2, SLC1A6, SLC20A2, SLC22A1, SLC22A17, SLC35A1, SLC35A3, SLC35F1, SLC39A13, SLC46A3, SLC7A13, SLC9A4, SLU7, SMIM7, SMR3A, SMR3B, SOX6, SPACA6, SPARC, SPINDOC, SPMIP8, SPOCK3, SPRYD4, SRM,
SRRM3, SSBP4, ST3GAL4, STARD13, STING1, STK26, SUN5, SYNE2, SYNGR1, SYT11, TACC2, TAF9, TAGLN3, TAS2R1, TAS2R14, TAS2R8, TBCD, TBKBP1, TBX2, TCEA2, TCEAL7, TCF15, TCF7L1, TDRD10, TENM4,
TERF2IP, TEX13A, TFEB, TGFB1I1, THAP3, THAP5, THAP7, THRA, THSD7B, THTPA, THYN1, TIMP2, TIPRL, TLE2, TLE6, TMC8, TMCC2, TMEM126A, TMEM200B, TMEM240, TMEM273, TMEM9, TMOD2, TNFRSF9, TNFSF10,
TNFSF12, TPCN1, TRADD, TRAPPC6B, TRGC1, TRIM39, TRIM49, TRIM49C, TRIM51, TRIM64, TRIM64B, TRIML2, TRIP10, TRIQK, TRO, TSHZ2, TSHZ3, TSKS, TUBG2, TULP3, TUT7, TWIST2, TXK, U2AF2, UBAC2,
UBE2L6, UNC5A, USP11, USP35, USP40, USP48, USP6NL, VAMP5, VEGFB, VEZT, VIM, VRK2, VSIG8, WDR86, WFDC10B, WFDC2, WHRN, WIPF2, WNT6, YME1L1, YPEL4, ZBTB40, ZBTB7C, ZC3H13, ZC3H4,
ZC4H2, ZFHX3, ZFP1, ZFP64, ZIC4, ZMPSTE24, ZNF132, ZNF208, ZNF304, ZNF428, ZNF467, ZNF524, ZNF540, ZNF571, ZNF638, ZNF652, ZNF781, ZNF853, ZRANB1, ZSCAN4
